Organism: Homo sapiens
Source: Enrichr library Jensen COMPARTMENTS
Set type: proteins located in a subcellular compartment
Resource: http://compartments.jensenlab.org/

Genes (1347):
CLU, CXADR, CNTFR, INHBE, CNP, WNT6, IGFALS, IFNK, DEFB1, ABI3BP, FGF2, SLC4A1, LGI4, PIGR, LACRT, TCN1, F11, CMTM7, COL1A2, WFDC1, CCN4, ZBTB38, IGFBP1, FBLN1, PF4,
SRGN, TGFB2, TIMP1, STX4, SPARC, ACTN4, C4BPA, NPPB, TNFSF9, CFHR3, PLEKHH3, APOL1, IL4R, INS, LGALS3, UBC, CALR, S100A9, HILPDA, ACTC1, EBI3, PPIA, ORM2, FGF8, HBD,
ACP3, TWSG1, SLURP1, F3, GNB2, RS1, FGF6, OPRPN, MEP1A, BTN1A1, EGF, POTEI, C1S, GFRA4, ERBB3, TNFRSF6B, EZR, LYPD3, KNG1, VEGFB, IFNL3, INSL4, KLK14, SIL1, HBA2,
RBP4, ACE, CELA3B, IGLL1, PRKAG2, FSTL3, IFNL2, PXDNL, LIF, MOV10, ORM1, PRTG, CD109, CCL18, TAC1, SEMA3E, SOD3, APOH, TNFRSF1A, CTSH, ENTPD6, ODAM, IK, LEP, GDF5,
FLT3LG, GC, FBN1, C1QTNF1, SEMG1, H2BC6, LYPD8, CRLF1, GIP, PLA2G7, SSC5D, FRMD4B, GKN2, CKLF, KAT2A, CST9L, COL6A3, MDGA1, PROS1, UCN2, CCL7, GPX5, CTSC, CBLN4, AEBP1,
SECTM1, EGFL7, ABCA1, IL5RA, SMPD1, XDH, MSMP, CPD, PXDN, GHR, LCN2, LBP, CPB2, GGH, LGALS9, ARSG, SFRP2, TGFBR3, TST, FGF10, IFNG, MSN, FLRT2, CPQ, LY96,
ENPP1, TGFB1, CD70, PATE2, RNPEP, KLK13, FCN3, SEMA3G, MFGE8, LTBP4, ADIPOQ, MCF2L, RNLS, AHSG, SOD1, NAXE, BPIFC, MS4A1, ELOA, CILP, KRT9, PIBF1, PROM1, S100A13, PCSK4,
FRMD7, IFNE, COL1A1, GPC5, KLK12, KRT86, BMP10, PFN1, COPA, C1QBP, ENO2, PRDX4, NODAL, WNT7A, CMTM6, IL17C, TNFSF15, ELANE, MTHFD2, ENG, FGF23, KLHL34, CXCL3, FGF5, APOE,
CCL3, FSTL1, AGT, C8A, CFB, HTRA1, CSF3, F8, ANGPT1, FGG, SOSTDC1, ADA, IDE, JAM3, MMP9, TNFAIP6, IGFBP6, SMPDL3A, MSMB, HSPA1L, CTF1, DEFB4B, PODXL, UBN2, ACHE,
CPA5, TNC, AMH, SIPA1L3, IGFBP4, APOA2, EPPIN, CPXM1, TINAGL1, C9, ENOX2, IFNA13, LPA, GDF9, IL4, INTS11, A1BG, CEL, APOO, XCL1, CTSG, TNFAIP2, EREG, OLFM4, CFAP58,
SPARCL1, CCL4L1, PMPCA, SCRG1, ECM2, FAM184A, LEFTY2, CPZ, H2BC7, SERPINA7, CXCL12, WNT5A, S100B, MMP2, PTPRR, MCAM, SLF2, PON3, CES2, SERPINA1, APP, SERPINA6, SDF2, DEFB103B, SERPINE1,
F2, F7, KLK11, KRT83, EPO, CCBE1, IL25, RDX, IRF2BPL, SPOCK1, CXCL17, SPACA3, FGFBP2, KLK8, VCAM1, PCSK6, C5, AMY1A, IL1A, CSTL1, IGFBP2, IL31, DCD, IGFBP5, SPX,
PROZ, ECRG4, GDF7, TMIGD2, GPR15LG, LAMP2, GPX3, CPA4, EGFL6, KRT81, C1QA, SERPINA12, SOST, IL2, CFD, WNT9B, PRDX1, COMP, EPX, MEP1B, CDK13, ZSWIM5, RAB11FIP4, H2BC21, SPACA5,
IGF2, PRSS3, C1QTNF3, FGF16, PDZD7, CCL4, GLE1, TNFSF4, HSPG2, CLIC1, DKKL1, CARTPT, SPP1, HMGB2, IRAK4, IGF1, MBL2, GPIHBP1, B2M, DLK1, UCN3, IFNB1, PLXDC1, ASIP, NRG1,
METRNL, APOC1, SERPINB9, BMP8A, FGL2, A2ML1, BPI, LRRK2, CTSF, NPFF, CCL22, GNLY, CYTL1, GHRL, QSOX1, CCL2, IL24, PCSK5, GDF1, CHID1, SCGB1D2, LYZL4, PRTN3, MMP13, CNTF,
BTD, PPBP, SERPINB10, CFHR1, NAMPT, SELENOP, CELA1, IL23A, IGFBP3, A2M, FBRS, IGFL1, TSHB, CES3, PF4V1, LILRB2, IGFL4, MFNG, C3, WNT10A, APOA4, DYNC2I1, PRH1, BPIFB2, OLFM3,
GPI, CREG1, HDLBP, ANGPTL4, NPPC, NBL1, BIVM, PCSK2, CPAMD8, WNT10B, CBLIF, LCAT, F13A1, EDN3, GRN, LSR, CD63, GNL1, IL11, VEGFA, CRELD2, PLG, KITLG, CEACAM6, CCL24,
WNT7B, VLDLR, POSTN, CLCA1, BPIFB1, SULF2, TNFSF13B, AZU1, CBLN2, SORL1, AVP, SELE, KRT10, COL2A1, PLA2G1B, ITIH4, KDSR, CCL14, PCDH15, LGALS7B, KATNIP, STC2, CXCL2, TCN2, C1R,
LY86, QSOX2, ANXA13, REG3A, IFNW1, PTGDS, LOXL4, HYAL1, BCHE, PCSK1N, ALB, CA2, CEACAM16, SFRP5, SMPDL3B, NDP, CRISP1, SCUBE1, IL38, ACE2, VASN, OGN, CIB2, GNRH1, ANXA1,
PTH, MST1, VPREB1, PRSS57, HABP2, TINAG, DAG1, SAA4, GDF15, H2BC12, CCK, JCHAIN, COL20A1, EPGN, ATXN10, TIMP4, LGALS1, CCL21, TNFSF12, BTC, IFNA2, CCL4L2, PLA2G6, PTX3, SFRP4,
DMBT1, ECM1, GSDMD, SAAL1, BMP5, DEFB103A, COLQ, GPC1, SEZ6, PIP, OLFM1, SSH2, POP1, DNPEP, LAMA1, GPRC5B, VWA2, MUC5AC, UBB, FLRT1, BMP8B, PRH2, CST3, IL17F, VASH1,
LTF, SEMA4A, KLK5, ENPP2, FGF12, MYDGF, KRT33B, F12, GH1, CMTM4, CCL27, SERPINA11, CPN2, LYZL2, CTSL, KRIT1, SRPX2, C8G, IL21, NUCB2, MERTK, FKTN, USPL1, SCGB3A1, CDNF,
GSN, UCN, CSTA, LALBA, GCG, C1QTNF5, CRP, LAMA5, WNT11, CST9, FMOD, KISS1, CSF2, CXCL16, IL19, CPA3, IL20, HFE, CD40, S100A8, CPXM2, PDGFB, OAZ3, CCL25, IL15RA,
IFNA21, IFNA1, TUT4, TCTN1, SPOCK3, ZFC3H1, AMY1C, DEFA6, MTCL2, PRDX6, ABCA3, CORT, APOM, HSPA8, SEMA4D, WNT5B, NRP1, ICAM1, TPI1, C1QB, VTN, NRG3, ITIH1, SERPINB2, SEMA4C,
MELTF, KL, PPT1, LTB, LIPH, NDUFAF7, DCN, IL37, AGR2, PTGIS, MIA, MANF, LEFTY1, ADM, WNT4, GLB1, LIME1, WNT16, PDGFC, ALAD, HSPA1A, MTCL1, PVR, ACTA1, SFTPD,
ZNF177, APOB, SELENBP1, LOXL3, RBP3, NPPA, ASAH1, BMP2, LGALS4, CA6, ERFE, OSM, LMAN2, XCL2, BMP7, THPO, MMP7, HPX, CD36, ANPEP, CTSW, CPA1, SLIT3, IFNA7, MMP8,
ANGPT2, ADAMTS4, MUC3A, SMR3B, LAMB1, IL1RN, IFNAR2, VSTM1, FAP, ANGPTL2, CCL8, CTSV, CXCL9, CP, ARTN, PSMC5, CSN3, PRSS8, ADAMTS5, MMP10, CCN6, DEFA1B, PLAT, LGALS8, LRRC17,
ZNF649, GDF11, PGF, ANOS1, SEMA4B, KRT85, SERPINB4, GRIPAP1, CD9, TNFSF13, CCL20, CPB1, IL1B, H2BC10, CDH13, IL34, IL26, RALGAPA2, TTR, VPREB3, PRDX5, TNFRSF11B, LECT2, IL9R, GNL3,
HSPA6, CCL13, CLEC18A, CPA2, IL32, RBMX, AGRP, RPS27A, FUCA2, PKHD1L1, RELN, KRT34, C2, CHGA, FGFBP1, CRH, IAPP, IL6R, MMP3, DKK1, EDN1, FLT1, IFNA17, SERPINI2, ACTG2,
RETNLB, SPINT1, TTBK2, WFDC2, CLEC3B, ACTB, AL117481, IL13, SULF1, SH3BGRL, CXCL6, HBEGF, MRPL18, FABP3, IFNA10, REN, CER1, KRT31, SEMA3F, CHI3L1, STX2, ENO1, CMTM1, MAN2A1, SLIT1,
KRT35, C9orf72, UTP11, SERPINA4, CST2, IL6, VWC2, TAC3, GREM2, IGFBP7, EFEMP1, SCGB2A1, CNOT1, TG, PDE4C, PGC, MPO, AGA, CFH, DLG3, CTRB2, MMP20, SNCA, BMPER, LRIG3,
APOC3, CCL1, MISO1, SCG2, MROH7, NOG, TPT1, SFN, MTMR4, GRP, INA, ATP4A, DMXL2, IL18BP, BMP1, PTHLH, ARG1, ALOX5, RNASE3, MUC4, CXCL11, LOX, STOM, PODN, CTRB1,
FGF17, IFNA8, IL18, ITGA2B, MIF, INHBA, LTBP2, TMPRSS6, DEFB4A, SERPINA5, IGF2R, CTSZ, CEACAM8, DBH, AOC1, ZP3, FAU, RPL39, CX3CL1, CXCL1, CTSD, CELA2A, IL17D, EPPIN-WFDC6, SERPINB5,
METRN, TPO, CHIA, FGL1, SPTBN2, TNFSF18, ANGPTL3, IL36G, PCSK1, PRR4, ELFN2, MT3, UMODL1, UTS2, NPY, APOA5, LUM, KRT78, C1QC, H2BC8, SFTPA1, PTN, TGFB3, SPINK8, CSTB,
CCL17, SPINK1, ADGRE5, SERPINE3, IL12B, CLEC11A, PAM, MTCL3, TFF1, LYZL1, CPE, TF, SLPI, ADAMTS13, ITIH2, DEFA4, SERPINB8, AIMP1, MSR1, EIF2A, CELA2B, IFNA14, IL9, CCL3L3, CES1,
F5, MRGPRD, IL15, CTSS, MYOC, ADCYAP1, LOXL2, THBS4, LGALS7, CXCL13, BMP4, LMCD1, CGB1, MUC13, C1RL, DHH, PDGFA, ERAP1, FGF9, SERPINF1, UCMA, TFRC, ITGAM, BMP6, ALDOA,
ACTN1, FKRP, CD59, AXL, DPYSL3, WNT8B, KLK6, COL15A1, IL36B, PAPPA, GPC3, FGA, OTOP1, AFP, KLHL17, AMN, KERA, HJV, SELP, IFNA4, POMC, SEMA3A, HSPA2, OAS3, LAMC1,
ALDH3A1, SERPINA3, SCGB1D1, H2BC4, CHEK1, FRZB, CCN2, THBD, PLTP, CMTM8, IFNL1, DAND5, FAM3B, EDDM3A, SERPINB13, PRKAG3, LIPI, GSTP1, ADAMTS3, PRSS33, CST4, PLA2G2A, PCYOX1, DSCAML1, PSAPL1,
THNSL2, GAS6, ADNP, FBLN5, CSF1, AFM, HMGB1, IL36RN, TIMP2, ANGPT4, SERPINF2, CD5L, CES5A, C4A, BPIFA1, ACSM1, IGLL5, CPM, WNT3A, FJX1, WNT9A, TLE2, PLAU, COL25A1, C1QTNF12,
DPT, NRG2, C4B, GAST, HMSD, SHH, IHH, TNFSF11, CST1, CCL19, LIPC, APOC2, FSHB, CCL3L1, EGFR, LIPG, MAN2B1, GKN1, GDF6, TNF, CKB, CXCL5, VEGFC, CSN2, CTBS,
CRISP2, POTEJ, C4BPB, CD14, PPP1R1A, TMC8, CFL2, HSPB1, CBLN3, GDF10, ACTA2, COL6A2, CHRD, HMOX1, SPACA5B, LCN1, VWA1, ENO3, POTEE, TNFSF14, CTHRC1, SMARCA4, CPNE9, EEF1A1, PDGFD,
GLDN, CCL26, RNASET2, MUC16, SPINK2, FASLG, CCL16, MUC1, IL6ST, KLKB1, LDLR, PPY, CALCA, TGFBI, CCL11, SEMA4G, OMD, RTN3, DDB1, TAC4, ATRN, CMTM5, COL7A1, CAMP, MDS2,
SERPINB7, PTPRG, RAMP1, KLK7, SERPINB1, CMTM3, F9, SFTPB, IFNA5, CRHBP, CPA6, DDR1, PLA2G15, ALPL, B4GALT1, HBG2, ACTG1, EDN2, MTUS1, MECP2, SEMG2, CHRDL2, GDF3, FN1, COL12A1,
PLBD1, DKK2, ULBP2, CCL15, KRT1, FETUB, CXCL10, S100A11, GPC4, MMRN2, IL10, INHBB, PCSK9, APOL4, CAT, DNAJC9, SIAE, YARS1, STC1, CSN1S1, DIPK2A, GBA1, CABP1, INHBC, KDM4D,
GUSB, ACTBL2, CETP, CXCL14, CBR3, ADAM9, GOLM1, UBA52, CCL28, CFL1, PON1, SERPINB12, OSTN, LAMC2, AMBP, CGB8, ANG, ANXA2, IL13RA2, FREM3, AKR1B1, CST7, CGB2, LYZ, TFF3,
APCS, IL22, HAPLN3, LPO, NCOA5, HP, GCNT1, ADA2, TIMM8B, APLN, ITM2B, CPO, MDH1, KLK3, SEMA3C, APOC4, ST14, CES4A, CRISP3, ADAMTS20, IL12A, SAA1, IFNA6, SERPINC1, ZNF446,
IL7, GDF2, SFRP1, IL17A, PROC, BRICD5, CTSK, CLCF1, DEFA3, AKR1A1, ADAMTS15, SPN, DPEP1, CCL15-CCL14, ANXA5, VGF, FAM20C, WNT1, VEGFD, TSLP, NENF, COL3A1, S100A4, IBSP, IL27,
BGLAP, IL5, APOD, GGT1, LRRC4C, PRSS1, ENDOU, H2BC11, C1QTNF6, PATE4, TFPI, HSPD1, CCL23, MUC5B, KIT, PZP, LGI1, TGFA, CEP164, FGB, BMP15, HDGF, VWC2L, PLA2G3, GPC2,
OTOG, POTEF, CCL5, VNN3P, WNT3, NUDT1, LCP1, GHRH, PYY, DKK3, NAPSA, KRT2, BLOC1S1, SST, IL36A, CFP, DEFA5, CHIT1, CCN5, AZGP1, APOF, EPYC, TNFSF8, WNT8A, FCN2,
AMY2A, SERPINA10, CRTAP, MSTN, LPL, LTA, APOA1, TGS1, C1QTNF2, SERPINA9, ANGPTL1, AREG, PPFIBP2, IL22RA2, TIMP3, C6orf58, CRIPTO, CST8, SPINK13, CTSB, RETN, CTRL, FGF1, NRN1L, RBBP8NL,
PCOLCE, CD40LG, SCT, VCAN, GPT, SORD, GAL, SERPINB6, AIFM2, OXT, CELA3A, LHB, HAMP, COL18A1, TSKU, AMY1B, SFTPC, THBS1, CST6, CST5, SELENOS, ESF1, CXCL8, CMTM2, FGF21,
CHI3L2, IL3, SLC2A1, LGALS3BP, HBA1, HBB, SDCBP, MASP1, FGF18, DEFA1, SERPINI1, BMP3, C8B, BMPR2, HGF, SFTPA2, TNFRSF9, HGFAC, SLIT2, FLRT3, ENOX1, GPLD1, SEMA3D, TNFSF10, IFNA16,
SAA2, LYZL6, ZG16B, SERPING1, CPN1, TMPRSS13, APOBR, STAG3, PRELP, TACSTD2, TFF2, CFI, FGF22, INHA, A5PLQ8, SERPINB3, HPR, LRG1, TPSAB1, HEXB, WNT2, SPON2, C1QL4, YWHAZ, GREM1,
SERPIND1, NUCB1, SERPINE2, KRT33A, SCGB1A1, CST11, PSAP, HRG, WNT2B, GPC6, LOXL1, SEMA4F, IL16, CTSO, NRG4, IL17B, COL14A1, HBE1, TNXB, C1QTNF4, MSLN, IL33

Set: Extracellular space
